12b-Hydroxy-5b-cholanoic acid
Homo sapiens, Harmonizome dataset HMDB Metabolites of Enzymes

Link: http://www.hmdb.ca/metabolites/HMDB02431
Set type: metabolite
Association: protein-metabolite associations by manual literature curation
Measurement: association by literature curation

Genes (9):
- ABCB11 (ATP binding cassette subfamily B member 11)
- ABCC3 (ATP binding cassette subfamily C member 3)
- FABP6 (fatty acid binding protein 6)
- SLC10A1 (solute carrier family 10 member 1)
- SLC10A2 (solute carrier family 10 member 2)
- SLCO1A2 (solute carrier organic anion transporter family member 1A2)
- SLCO1B1 (solute carrier organic anion transporter family member 1B1)
- SLCO1B3 (solute carrier organic anion transporter family member 1B3)
- SLCO4A1 (solute carrier organic anion transporter family member 4A1)
